Organism: Drosophila melanogaster
Source: Alliance of Genome Resources disease annotations
Further genes annotated only to more specific terms: 514
Evidence codes: IEA electronic annotation

Associated genes (13):
- cd (cardinal): marker via orthology, IEA based on MPO (Hsa)
- CG10211 (uncharacterized protein): marker via orthology, IEA based on MPO (Hsa)
- cid (centromere identifier): implicated via orthology, IEA based on CENPA (Hsa)
- cysu (Curly Su): marker via orthology, IEA based on MPO (Hsa)
- Delta (delta): marker via orthology, IEA based on Dll4 (Rno)
- Idh (Isocitrate dehydrogenase): implicated via orthology, IEA based on IDH1 (Hsa)
- N (Notch): marker via orthology, IEA based on Notch1 (Rno)
- ninaB (neither inactivation nor afterpotential B): implicated via orthology, IEA based on RPE65 (Hsa)
- Parp1 (Poly-(ADP-ribose) polymerase 1): implicated via orthology, IEA based on PARP1 (Hsa)
- Pxt (Peroxinectin-like): marker via orthology, IEA based on MPO (Hsa)
- sl (small wing): implicated via orthology, IEA based on PLCG1 (Hsa)
- Su(dx) (Suppressor of deltex): implicated via orthology, IEA based on ITCH (Hsa)
- Tsf2 (Transferrin 2): marker via orthology, IEA based on LTF (Hsa)

Disease: autoimmune disease
An immune system disease that is an overactive immune response of the body against substances and tissues normally present in the body resulting from an abnormal functioning of the immune system that results in the production of antibodies or T cell directed against the host tissues.
Identifier: DOID:417
Synonyms: autoimmune diseases; autoimmune hypersensitivity disease; hypersensitivity reaction type II disease
Parent terms: is a immune system disease
Child terms with annotated genes: autoimmune disease of endocrine system (152); autoimmune disease of exocrine system (17); autoimmune disease of gastrointestinal tract (117); autoimmune disease of musculoskeletal system (295); autoimmune disease of urogenital tract (26); autoimmune disease of blood (6); autoimmune disease of cardiovascular system (66); immunodeficiency 85 (1); infantile onset multisystem autoimmune disease (2); X-linked immunodeficiency with magnesium defect, Epstein-Barr virus infection, and neoplasia (1); VEXAS syndrome (1); autoimmune interstitial lung, joint, and kidney disease (1); CINCA syndrome (1); immune dysregulation-polyendocrinopathy-enteropathy-X-linked syndrome (2); membranous glomerulonephritis (22); Addison's disease (1); IgA glomerulonephritis (37); autoimmune disease of the nervous system (118); autoimmune lymphoproliferative syndrome (3); Anti-Neutrophil Cytoplasmic Antibody-Associated Vasculitis (4)
